Set: sh3c
Species: Homo sapiens
Database: Harmonizome dataset GeneRIF Biological Term Annotations
Set type: biological term
Association: gene-biological term associations from literature-supported statements describing functions of genes
Measurement: association by literature curation

Genes (7):
- CD2AP (CD2 associated protein)
- CRK (CRK proto-oncogene, adaptor protein)
- CRKL (CRK like proto-oncogene, adaptor protein)
- GAB2 (GRB2 associated binding protein 2)
- GRB2 (growth factor receptor bound protein 2)
- ITSN2 (intersectin 2)
- SKAP1 (src kinase associated phosphoprotein 1)
